Organism: Mus musculus
Source: Mouse Genome Informatics, Mammalian Phenotype annotations of single-gene genotypes

Genes whose perturbation gives this phenotype (1):
- Mid1 (midline 1): Mid1<tm1Mero>/Y PMID:20181585

Phenotype: abnormal cerebellum vermis lobule I morphology
any structural anomaly of the rostral most of the vermis lobules
Identifier: MP:0009988
Synonyms: abnormal ungula lobule morphology
Parent terms: is a abnormal cerebellum anterior vermis morphology; is a abnormal cerebellum vermis lobule morphology
